Organism: Homo sapiens
Source: Harmonizome dataset CCLE Cell Line Gene Mutation Profiles
Set type: cell line
Association: gene-cell line associations by mutation of gene in cell line
Measurement: gene mutation by hybrid capture sequencing

Genes (64):
NIM1K, ALPK1, FN1, MAPKBP1, PHOX2B, NEK3, ADGRG4, ANAPC5, MDM4, CACNB2, GUCY2C, ADAM28, PRKDC, CCN3, CEP43, BTG1, RECQL4, MAP3K1, PAX3, PTPRU, EPHA4, AKAP9, GRIA3, NCAM1, RAD50,
MAML3, HSP90B1, LMTK3, CASP1, PRKCD, KLK7, MYLK, MAMDC4, CLTCL1, MAML2, MST1R, ETV1, MMP1, CUBN, PDE4DIP, ATM, COQ8A, AAK1, ADAM17, TNRC6B, AKAP12, FLT4, CREB3L2, NR1H2, MAP3K14,
VEGFC, TP63, ASPH, TEC, FLI1, RPS6KA5, EP300, NFIA, NR3C1, FGFR3, MOS, HNF1A, ILK, GRK7

Gene set: GRANTA519
disease: lymphoma, B cell (Cell Line Ontology, CLO_0003561)
